Organism: Saccharomyces cerevisiae S288C
Source: Gene Ontology annotations
Aspect: cellular component
Evidence codes: IBA biological aspect of ancestor; IDA direct assay; IEA electronic annotation; IMP mutant phenotype; IPI physical interaction

Genes annotated directly (15):
- ARP7 (Arp7p): part of, IDA PMID:18644858; IPI PMID:28249159; IDA PMID:8127913; IDA PMID:9726966; 2 more
- SAS5 (Sas5p): part of, IBA
- SWP82 (Swp82p): is active in, IDA PMID:16204215 | part of, IDA PMID:16204215; IDA PMID:16464826; IDA PMID:18644858; IPI PMID:28249159; 1 more
- SNF11 (Snf11p): part of, IDA PMID:18644858; IPI PMID:28249159; IDA PMID:7623818
- SNF2 (SWI/SNF catalytic subunit SNF2): part of, IDA PMID:18644858; IPI PMID:28249159; IDA PMID:8016655; IDA PMID:8127913; 2 more
- SNF6 (Snf6p): part of, IDA PMID:18644858; IPI PMID:28249159; IDA PMID:8016655; IDA PMID:8127913; 2 more
- SNF5 (Snf5p): part of, IDA PMID:18644858; IPI PMID:28249159; IDA PMID:8016655; IDA PMID:8127913; 2 more
- SWI1 (Swi1p): part of, IDA PMID:18644858; IPI PMID:28249159; IDA PMID:8016655; IDA PMID:8127913; 3 more
- RTT102 (Rtt102p): part of, IDA PMID:15506919; IDA PMID:18644858; IPI PMID:28249159; IEA
- SNF12 (Snf12p): part of, IDA PMID:18644858; IPI PMID:28249159; IDA PMID:8127913; IMP PMID:8804308
- RSC8 (Rsc8p): part of, IBA
- ARP9 (Arp9p): part of, IDA PMID:18644858; IPI PMID:28249159; IDA PMID:8127913; IDA PMID:9726966; 2 more
- TAF14 (TATA-binding protein-associated factor TAF14): part of, IDA PMID:18644858; IPI PMID:28249159; IBA
- ARP4 (Arp4p): part of, IBA
- SWI3 (Swi3p): part of, IDA PMID:18644858; IPI PMID:28249159; IDA PMID:8016655; IDA PMID:8127913; 3 more

GO term: SWI/SNF complex
A SWI/SNF-type complex that contains 8 to 14 proteins, including both conserved (core) and nonconserved components; contains the ATPase product of the yeast SNF2 or mammalian SMARCA4/BAF190A/BRG1 gene, or an ortholog thereof.
Identifier: GO:0016514
Synonyms: SWI-SNF complex
Parent terms: is a SWI/SNF superfamily-type complex
